Organism: Homo sapiens
Source: LncTarD

Positively regulated targets (10):
- ACACA (acetyl-CoA carboxylase alpha): Intrahepatic cholangiocarcinoma, metabolic process(+); PMID 32446859
- ATG12 (autophagy related 12): Hepatocellular carcinoma, ceRNA(miR-5095), cell proliferation(+);apoptosis process(-);cell autophagy(+);PI3K/AKT/mTOR signaling pathway(+); PMID 31082725
- ATG5 (autophagy related 5): Colorectal cancer, ceRNA(miR-100), PI3K/AKT/mTOR signaling pathway(+);apoptosis process(-);cell autophagy(+); Mantle cell lymphoma, ceRNA(miR-100), cell viability(+);apoptosis process(-);cell autophagy(+);PI3K/AKT/mTOR signaling pathway(+); PMID 30430634, 31498006
- CPT11: Intrahepatic cholangiocarcinoma, metabolic process(+); PMID 32446859
- FAS (Fas cell surface death receptor): Intrahepatic cholangiocarcinoma, metabolic process(+); PMID 32446859
- MTOR (mechanistic target of rapamycin kinase): Gastric cancer, ceRNA(miR-100-5p), tumor malignant transformation(+);cell autophagy(-); Intrahepatic cholangiocarcinoma, mTOR signaling pathway(+); PMID 29329543, 32446859
- PPARG (peroxisome proliferator activated receptor gamma): Intrahepatic cholangiocarcinoma, metabolic process(+); PMID 32446859
- RHEB (Ras homolog, mTORC1 binding): Gastric cancer, interact with protein, tumor malignant transformation(+);cell autophagy(-); PMID 29329543
- SCD (stearoyl-CoA desaturase): Intrahepatic cholangiocarcinoma, metabolic process(+); PMID 32446859
- SREBF1 (sterol regulatory element binding transcription factor 1): Intrahepatic cholangiocarcinoma, metabolic process(+); PMID 32446859

Negatively regulated targets (3):
- ATG9A (autophagy related 9A): Intrahepatic cholangiocarcinoma, cell autophagy(-); PMID 32446859
- MIR100 (microRNA 100): Pneumonia, apoptosis process(-);cell autophagy(-);PI3K/AKT/NF-kB signaling pathway(+); Diffuse large b-cell lymphoma, sponge, cell proliferation(+);cell migration(+);cell invasion(+); PMID 29673591, 34888946
- ATG9B (autophagy related 9B): Intrahepatic cholangiocarcinoma, cell autophagy(-); PMID 32446859

Regulator (lncRNA or gene): HAGLROS (HAGLR opposite strand lncRNA)
